# postsynapse organization

Organism: Gallus gallus
Source: Gene Ontology annotations
Aspect: biological process
Evidence codes: IEA electronic annotation

A process that is carried out at the cellular level which results in the assembly, arrangement of constituent parts, or disassembly of a postsynapse.

Genes annotated directly: involved in, IEA (8):
ADAM10, ARHGAP39, DLG5, DVL1, ITGA3, LAMA5, SPTBN2, WASF2

Further genes annotated to more specific terms (43):
EPHB2, DBNL, ACTG1, ZNF365, CNTNAP1, A0A8V0ZNK1, SRCIN1, DLG3, RELN, MUSK, NEFH, LGMN, NRXN1, DLG1, AGRN, ACTB, CDH2, LRP4, PICK1, GPHN, NRXN3, LOC107056280, LHFPL4, C1QL2, INSYN1,
PRICKLE1, CNKSR2, CDC42, MYH10, A0A8V0X3V8, DBN1, CSMD2, RAPSN, C1QL3, ZDHHC12, NEFL, EPHB3, EPHB1, MYO9A, CADM1, ACTG1L, A0A8V0Z6U3, DLG2

Identifier: GO:0099173
Synonyms: postsynapse development; postsynapse organisation
Parent terms: is a cellular component organization; part of synapse organization
Child terms with annotated genes: postsynaptic membrane organization (8); dendritic spine organization (8); postsynapse assembly (9); postsynaptic specialization organization (18); postsynaptic cytoskeleton organization (12)
